galactose-specific flocculation
Schizosaccharomyces pombe, Gene Ontology annotations

The non-sexual aggregation of single-celled organisms mediated by the binding of cell wall proteins on one cell to galactose residues on the other.

Identifier: GO:0036349
Synonyms: cell-cell adhesion involved in galactose-specific flocculation
Parent terms: is a flocculation
Aspect: biological process
Evidence codes: IMP mutant phenotype

Genes annotated directly (2):
- gsf1 (protein gsf1): involved in, IMP PMID:23311928; IMP PMID:9973368
- gsf2 (protein Gsf2): involved in, IMP PMID:22098069
